# EF-hand domain

Organism: Saccharomyces cerevisiae
Source: YeastEnrichr library InterPro Domains 2019
Set type: genes whose proteins contain a domain or belong to a family

Genes (16):
- FRQ1 (frequenin)
- PLC1 (phosphatidylinositol phospholipase C)
- PAN1 (actin cytoskeleton-regulatory complex protein PAN1)
- PEF1 (Pef1p)
- MLC1 (Mlc1p)
- MDR1 (GTPase-activating protein MDR1)
- CMD1 (calmodulin)
- MLC2 (Mlc2p)
- END3 (End3p)
- EDE1 (Ede1p)
- CNB1 (calcineurin regulatory subunit B)
- SAL1 (Ca(2+)-binding ATP:ADP antiporter SAL1)
- CDC31 (centrin)
- GEM1 (ERMES complex Ca(2+)-binding regulatory GTPase GEM1)
- SSP120 (nucleobindin SSP120)
- CCH1 (calcium channel protein CCH1)
